GO term: protein-phosphatidylethanolamide deconjugating activity
Species: Xenopus tropicalis
Database: Gene Ontology annotations
Description: Catalysis of the reaction: [protein]-C-terminal L-amino acid-glycyl-phosphatidylethanolamide + H2O = [protein]-C-terminal L-amino acid-glycine + a 1,2-diacyl-sn-glycero-3-phosphoethanolamine. An example of this reaction is the removal of ATG8 from membranes to which it is covalently linked to a phosphatidylethanolamid via its terminal glycine residue.
Identifier: GO:0019786
Synonyms: Atg8-specific protease activity
Parent terms: is a hydrolase activity; is a catalytic activity, acting on a protein
Aspect: molecular function
Evidence codes: IBA biological aspect of ancestor; IEA electronic annotation

Genes annotated directly: enables, IEA; IBA (4):
- atg4a (autophagy related 4A cysteine peptidase)
- atg4c (autophagy related 4C, cysteine peptidase)
- atg4d (autophagy related 4D, cysteine peptidase)
- atg4b (autophagy related 4B, cysteine peptidase)
